Organism: Mus musculus
Source: miEAA, miRTarBase mature

microRNAs (2):
mmu-miR-124-3p mmu-miR-9-5p

microRNA set: Aatk
